Organism: Homo sapiens
Source: KEA3, prePPI library
Content: binding partners predicted by PrePPI

Interacting proteins (472):
AAK1, ABCE1, ABI1, ABL1, ABL2, ACAP2, ACVR1, ACVR1B, ACVR1C, ACVR2A, ACVRL1, AGO1, AGO2, AGO3, AGO4, AHI1, AKT1, AKT2, AKT3, ALK, ANK1, ANKEF1, ANKK1, ANKRD10, ANKRD26,
ANKRD34A, ANKRD34B, ANKRD34C, ANKRD65, ANKRD9, ARAF, ARHGEF6, ARHGEF7, ARL10, ASB10, ASB12, ASB14, ASB15, ASB4, ATG16L1, ATM, AURKA, AURKC, BCR, BMPR1A, BMPR1B, BMS1, BMX, BRAF, BRSK1,
BRSK2, BTK, BTRC, CAMK1, CAMK1D, CAMK1G, CAMK2A, CAMK2B, CAMK2D, CAMK2G, CAMKK1, CAMKK2, CAMKV, CAMTA1, CAPRIN1, CASK, CCNA2, CCNB1, CCNC, CCND1, CCND2, CCND3, CCNE1, CCNI2, CCNT1,
CCNY, CCNYL1, CDC42, CDC42BPA, CDC42BPB, CDC42BPG, CDK1, CDK11B, CDK14, CDK17, CDK18, CDK2, CDK3, CDK4, CDK5, CDK5R1, CDK5R2, CDK6, CDK7, CDK8, CDK9, CDKL2, CDKL3, CDKN2A, CHD4,
CHEK1, CHEK2, CHUK, CIT, CLIP3, CLK1, CLK2, CLK4, CNTD1, CORO1C, CSK, CSNK1A1, CSNK1A1L, CSNK1D, CSNK1E, CSNK1G1, CSNK2A1, CSNK2A2, CSNK2A3, CSNK2B, DAPK1, DAPK2, DAPK3, DAPP1, DCAF13,
DCLK1, DCLK2, DDR2, DSTYK, DUSP10, DYRK1A, DYRK1B, DYRK4, DZANK1, EGFR, EIF2AK2, EIF2AK4, ELAVL1, ELP2, ELP3, EP300, EPHA10, EPHA2, EPHA3, EPHA4, EPHA5, EPHA6, EPHA7, EPHA8, EPHB1,
EPHB2, EPHB3, EPHB6, ERBB2, ERBB3, ERBB4, EZR, FBXW11, FEM1A, FEM1C, FER, FGFR1, FGFR2, FGFR3, FGFR4, FGR, FNBP1L, FYN, GIT1, GIT2, GNAI2, GNAO1, GNAQ, GNB1, GNB2,
GNB3, GNB4, GNB5, GRB2, GRK2, GRK3, GRK4, GRK5, GRK6, GSK3A, GSK3B, GUCY2F, HCK, HDAC1, HDAC2, HIPK4, IGF1R, IKBKB, IKBKE, ILK, INSR, INSRR, IRAK1, IRS1, IRS4,
ITK, ITSN1, JAK1, JAK2, JAK3, KALRN, KARS1, KIDINS220, KIT, KRAS, KSR1, KSR2, LATS1, LATS2, LCK, LIMK1, LIMK2, LRRK2, LYN, MADD, MAP2K1, MAP2K2, MAP2K4, MAP2K6, MAP2K7,
MAP3K1, MAP3K10, MAP3K11, MAP3K12, MAP3K13, MAP3K14, MAP3K15, MAP3K2, MAP3K20, MAP3K3, MAP3K4, MAP3K5, MAP3K6, MAP3K7, MAP4K1, MAP4K2, MAP4K3, MAP4K4, MAP4K5, MAPK1, MAPK10, MAPK11, MAPK12, MAPK13, MAPK14,
MAPK3, MAPK4, MAPK6, MAPK8, MAPK9, MAPKAPK2, MAPKAPK3, MAPKAPK5, MARK1, MARK2, MARK3, MARK4, MAST1, MAST2, MAST3, MAST4, MASTL, MATK, MINK1, MKNK1, MOK, MRAS, MSN, MYLK, MYLK2,
MYO1E, MYO6, NCK1, NCK2, NEK10, NEK11, NEK2, NEK3, NEK6, NEK9, NFKB1, NFKBID, NFKBIZ, NLK, NOTCH1, NOTCH2, NOTCH3, NOTCH4, NRBP1, NTRK1, NTRK2, NTRK3, NUAK1, NUCLEOLIN, OXSR1,
PABPC1, PAK1, PAK2, PAK3, PAK4, PAK5, PAK6, PAN2, PDGFRB, PDPK1, PDPK2P, PEX13, PFKFB1, PHACTR3, PHKG1, PHKG2, PIK3R3, PIK3R4, PIM1, PKN1, PKN2, PKN3, PLK1, PLK2, PLK3,
PLK4, PNCK, PPFIA2, PPFIA4, PPP1R12A, PPP1R12B, PPP1R16A, PPP1R27, PPP2CA, PPP2R2A, PPP2R2B, PRKAA1, PRKAA2, PRKACA, PRKACB, PRKACG, PRKAR1B, PRKAR2A, PRKAR2B, PRKCA, PRKCB, PRKCD, PRKCE, PRKCG, PRKCH,
PRKCI, PRKCQ, PRKCZ, PRKD1, PRKG1, PRKG2, PRMT5, PRP4K, PSKH1, PSKH2, PTK2, PTK2B, PTPN11, PTPRN2, PXN, RAB31, RAB6A, RAB6B, RAB6C, RAC1, RAC2, RACK1, RAF1, RAN, RAP1A,
RAP1B, RAP2B, RAP2C, RBBP4, RBPMS, RET, RHOA, RHOC, RIPK1, RIT1, RIT2, ROCK1, ROCK2, ROR2, RPL27A, RPS6KA1, RPS6KA2, RPS6KA4, RPS6KA5, RPS6KA6, RPS6KB1, RPS6KB2, RPS6KL1, RRAS, RYK,
SBK1, SEPTIN7, SFN, SGK1, SGK2, SGK3, SNCA, SNRK, SPEG, SPOPL, SPTAN1, SPTBN1, SRC, SRMS, SRPK1, SRPK2, SRPK3, SRPRB, STK11, STK16, STK17B, STK24, STK25, STK26, STK3,
STK32A, STK32B, STK32C, STK33, STK38, STK38L, STK4, STMN4, SUPT16H, SYK, SYN1, TAOK1, TAOK2, TAOK3, TBK1, TGFBR1, TGFBR2, TLK1, TLK2, TNIK, TNK2, TNNI3K, TNPO1, TRIB1, TRIB2,
TRIB3, TRIO, TRPV5, TSSK4, TSSK6, TTBK1, TTBK2, UBC, UBE2I, UBE2R2, ULK1, ULK2, WDR46, WNK2, WNK3, YES1, YWHAB, YWHAE, YWHAG, YWHAQ, YWHAZ, ZAP70

Kinase: PAK3 (p21 (RAC1) activated kinase 3)
